Organism: Drosophila melanogaster
Source: FlyBase phenotype annotations (phenotypic class, or the anatomical structure affected)

Genes whose perturbation gives this phenotype (1):
- Dcr-1 (Dicer-1): Dcr-1<Q1948X> (somatic clone) PMID:19005053; Dcr-1<Q1147X> (somatic clone) PMID:19005053

Phenotype: abdominal 1 dorsal multidendritic neuron ddaC
Any larval dorsal multidendritic neuron ddaC (FBbt:00002027) that has its soma located in some larval abdominal segment 1 (FBbt:00001748).
Identifier: FBbt:00002403
Parent terms: is a larval abdominal 1 neuron; is a abdominal dorsal multidendritic neuron ddaC
